# TG(18:1(9Z)/22:5(7Z,10Z,13Z,16Z,19Z)/20:5(5Z,8Z,11Z,14Z,17Z))

Organism: Homo sapiens
Source: Harmonizome dataset HMDB Metabolites of Enzymes
Set type: metabolite
Association: protein-metabolite associations by manual literature curation
Measurement: association by literature curation

Genes (34):
CPT1B, APOA5, CPT2, MOGAT2, PNPLA4, LIPE, PNPLA3, APOE, SLC27A1, PLB1, CES1, LIPC, APOA1, DGAT1, LIPG, CPT1A, MGLL, CD36, CEL, DGAT2, P4HB, LIPA, PNLIP, LIPF, MOGAT3,
CETP, LPL, PNLIPRP2, APOC3, APOA4, MOGAT1, PNLIPRP1, MTTP, APOB

Link: http://www.hmdb.ca/metabolites/HMDB50257
